microRNA set: CCDC36
Species: Homo sapiens
Database: miEAA, miRTarBase mature

microRNAs (29):
- hsa-miR-1247-3p
- hsa-miR-128-3p
- hsa-miR-139-3p
- hsa-miR-1827
- hsa-miR-216a-3p
- hsa-miR-221-5p
- hsa-miR-25-5p
- hsa-miR-3681-3p
- hsa-miR-4327
- hsa-miR-4433a-3p
- hsa-miR-4534
- hsa-miR-4537
- hsa-miR-455-3p
- hsa-miR-4722-5p
- hsa-miR-4768-3p
- hsa-miR-4786-5p
- hsa-miR-4793-5p
- hsa-miR-4794
- hsa-miR-5186
- hsa-miR-6499-3p
- hsa-miR-6502-3p
- hsa-miR-6516-5p
- hsa-miR-664a-5p
- hsa-miR-6808-5p
- hsa-miR-6888-5p
- hsa-miR-6893-5p
- hsa-miR-8073
- hsa-miR-8082
- hsa-miR-940
